Organism: Homo sapiens
Source: Alliance of Genome Resources disease annotations
Evidence codes: IAGP association of genotype and phenotype; IDA direct assay; IEA electronic annotation; IEP expression pattern; IGI genetic interaction

Associated genes (81):
- PDYN (prodynorphin): marker via orthology, IEA based on Pdyn (Rno)
- TRPC3 (transient receptor potential cation channel subfamily C member 3): implicated via orthology, IEA based on trp-1 (Cel)
- NTS (neurotensin): implicated via orthology, IEA based on Nts (Rno)
- IL1RN (interleukin 1 receptor antagonist): implicated, IDA PMID:10792346
- GABBR1 (gamma-aminobutyric acid type B receptor subunit 1): implicated, IAGP PMID:19763258
- CYP2B6 (cytochrome P450 family 2 subfamily B member 6): implicated, IAGP PMID:25489907; IAGP PMID:17223085; IAGP PMID:26153084
- EGFR (epidermal growth factor receptor): marker via orthology, IEA based on Egfr (Rno)
- CHRM5 (cholinergic receptor muscarinic 5): implicated, IAGP PMID:17608938
- GALR1 (galanin receptor 1): implicated, IAGP PMID:21430647
- CHRNA9 (cholinergic receptor nicotinic alpha 9 subunit): implicated via orthology, IEA based on acr-21 (Cel)
- CACNA2D1 (calcium voltage-gated channel auxiliary subunit alpha2delta 1): implicated via orthology, IEA based on unc-36 (Cel)
- HCRT (hypocretin neuropeptide precursor): marker, IEP PMID:22846875
- OPRM1 (opioid receptor mu 1): implicated, IAGP PMID:19959688
- DDC (dopa decarboxylase): implicated, IAGP PMID:15879433; IAGP PMID:16740595; IAGP PMID:17184203 | implicated via orthology, IEA based on bas-1 (Cel)
- GABBR2 (gamma-aminobutyric acid type B receptor subunit 2): implicated, IAGP; IAGP PMID:19763258 | marker via orthology, IEA based on Gabbr2 (Rno)
- TTC12 (tetratricopeptide repeat domain 12): implicated, IAGP PMID:25273375; IAGP PMID:17085484; IAGP PMID:21168125; 1 more
- TLR3 (toll like receptor 3): marker, IEP PMID:20935192
- HTR1B (5-hydroxytryptamine receptor 1B): implicated, IAGP PMID:28923721
- SLC1A2 (solute carrier family 1 member 2): implicated via orthology, IEA based on Slc1a2 (Rno)
- GRIN2B (glutamate ionotropic receptor NMDA type subunit 2B): implicated, IAGP PMID:28900078
- CHRNA6 (cholinergic receptor nicotinic alpha 6 subunit): implicated, IAGP PMID:18704094; IAGP PMID:28851948
- CHRNA5 (cholinergic receptor nicotinic alpha 5 subunit): implicated, IAGP PMID:19706762; IAGP PMID:20587604; IAGP PMID:29621993; 3 more
- CREB1 (cAMP responsive element binding protein 1): marker, IEP PMID:20047710
- PLCB4 (phospholipase C beta 4): implicated via orthology, IEA based on egl-8 (Cel)
- TH (tyrosine hydroxylase): implicated via orthology, IEA based on cat-2 (Cel)
- ADRA2A (adrenoceptor alpha 2A): implicated, IAGP PMID:17612790
- COMT (catechol-O-methyltransferase): implicated, IAGP PMID:16876132; IDA PMID:21423427; IDA PMID:24902721; 6 more
- ADRA1A (adrenoceptor alpha 1A): implicated via orthology, IEA based on dop-4 (Cel)
- TRPC5 (transient receptor potential cation channel subfamily C member 5): implicated via orthology, IEA based on trp-2 (Cel)
- BDNF (brain derived neurotrophic factor): marker via orthology, IEA based on Bdnf (Rno)
- CHRNA7 (cholinergic receptor nicotinic alpha 7 subunit): implicated via orthology, IEA based on acr-11 (Cel), acr-15 (Cel), acr-16 (Cel), acr-19 (Cel), acr-
- NPY2R (neuropeptide Y receptor Y2): marker via orthology, IEA based on Npy2r (Rno) | implicated, IAGP PMID:20811389
- CACNA2D4 (calcium voltage-gated channel auxiliary subunit alpha2delta 4): implicated via orthology, IEA based on unc-36 (Cel)
- CHRFAM7A (CHRNA7 (exons 5-10) and FAM7A (exons A-E) fusion): implicated via orthology, IEA based on acr-11 (Cel), acr-15 (Cel), acr-16 (Cel), acr-19 (Cel), acr-
- DRD4 (dopamine receptor D4): implicated, IAGP PMID:31903031
- CHRNA3 (cholinergic receptor nicotinic alpha 3 subunit): implicated, IGI PMID:21747048; IAGP PMID:19706762; IAGP PMID:21312287; 3 more
- DRD3 (dopamine receptor D3): implicated via orthology, IEA based on dop-2 (Cel)
- RPTOR (regulatory associated protein of MTOR complex 1): implicated, IAGP PMID:18438686
- GRM5 (glutamate metabotropic receptor 5): implicated, IDA PMID:23248277
- NPY1R (neuropeptide Y receptor Y1): implicated, IAGP PMID:22309839
- CHRNB3 (cholinergic receptor nicotinic beta 3 subunit): implicated, IAGP PMID:28851948; IAGP PMID:34368810; IAGP PMID:18704094; 1 more
- HTR2C (5-hydroxytryptamine receptor 2C): implicated via orthology, IEA based on Htr2c (Rno)
- HTR3A (5-hydroxytryptamine receptor 3A): implicated, IAGP PMID:23290502; IAGP PMID:24590108; IAGP PMID:30405098; 1 more
- CACNA2D3 (calcium voltage-gated channel auxiliary subunit alpha2delta 3): implicated via orthology, IEA based on unc-36 (Cel)
- HTR1A (5-hydroxytryptamine receptor 1A): marker via orthology, IEA based on Htr1a (Rno)
- TRPC6 (transient receptor potential cation channel subfamily C member 6): implicated via orthology, IEA based on trp-1 (Cel)
- PNOC (prepronociceptin): marker via orthology, IEA based on Pnoc (Rno)
- CACNA2D2 (calcium voltage-gated channel auxiliary subunit alpha2delta 2): implicated via orthology, IEA based on unc-36 (Cel)
- TRPC4 (transient receptor potential cation channel subfamily C member 4): implicated via orthology, IEA based on trp-2 (Cel)
- DRD2 (dopamine receptor D2): implicated via orthology, IEA based on dop-2 (Cel) | implicated, IAGP PMID:17654295; IAGP PMID:17108814; IAGP PMID:17085484; 1 more
- APC2 (APC regulator of Wnt signaling pathway 2): implicated, IDA PMID:35170441
- CHRNA4 (cholinergic receptor nicotinic alpha 4 subunit): implicated, IAGP
- TRPC1 (transient receptor potential cation channel subfamily C member 1): implicated via orthology, IEA based on trp-2 (Cel)
- POMC (proopiomelanocortin): implicated, IDA PMID:29871818
- LCP1 (lymphocyte cytosolic protein 1): implicated, IAGP PMID:18438686
- HTR2A (5-hydroxytryptamine receptor 2A): implicated via orthology, IEA based on Htr2a (Rno) | implicated, IAGP PMID:28900078; IAGP PMID:25366721
- ARRB2 (arrestin beta 2): implicated, IAGP PMID:25450229; IAGP PMID:17579607
- OPRL1 (opioid related nociceptin receptor 1): implicated via orthology, IEA based on Oprl1 (Rno)
- TPH1 (tryptophan hydroxylase 1): implicated, IAGP PMID:15635702
- CHRNB4 (cholinergic receptor nicotinic beta 4 subunit): implicated, IAGP PMID:22042774
- NTRK2 (neurotrophic receptor tyrosine kinase 2): marker via orthology, IEA based on Ntrk2 (Rno) | implicated, IAGP PMID:16713586; IAGP PMID:18534558; IGI PMID:21618602; 1 more
- FIGNL1 (fidgetin like 1): implicated, IAGP PMID:16740595
- GDNF (glial cell derived neurotrophic factor): marker via orthology, IEA based on Gdnf (Rno)
- NRG1 (neuregulin 1): implicated, IAGP PMID:27353026
- ADRA1D (adrenoceptor alpha 1D): implicated via orthology, IEA based on dop-4 (Cel)
- NRXN3 (neurexin 3): implicated, IAGP PMID:25450229; IAGP PMID:19658047; IAGP PMID:22716474
- CYP2A6 (cytochrome P450 family 2 subfamily A member 6): implicated, IAGP
- APBB1 (amyloid beta precursor protein binding family B member 1): implicated, IAGP PMID:18777128
- RAPGEF3 (Rap guanine nucleotide exchange factor 3): implicated, IAGP PMID:15274052
- NR3C1 (nuclear receptor subfamily 3 group C member 1): implicated, IAGP PMID:23543128
- FOS (Fos proto-oncogene, AP-1 transcription factor subunit): marker, IEP PMID:26169054 | marker via orthology, IEA based on Fos (Rno)
- FOSB (FosB proto-oncogene, AP-1 transcription factor subunit): marker via orthology, IEA based on Fosb (Rno)
- CCK (cholecystokinin): implicated, IAGP PMID:11509018
- ANKK1 (ankyrin repeat and kinase domain containing 1): implicated, IAGP PMID:17085484; IAGP PMID:18354387; IAGP PMID:22382052; 4 more
- TRPC7 (transient receptor potential cation channel subfamily C member 7): implicated via orthology, IEA based on trp-1 (Cel)
- RABEP2 (rabaptin, RAB GTPase binding effector protein 2): marker via orthology, IEA based on Rabep2 (Rno)
- SLC6A3 (solute carrier family 6 member 3): implicated, IAGP; IAGP PMID:27490263; IAGP PMID:25526961
- NCAM1 (neural cell adhesion molecule 1): implicated, IAGP PMID:17085484
- SLC7A11 (solute carrier family 7 member 11): marker via orthology, IEA based on Slc7a11 (Rno)
- RAD52 (RAD52 DNA repair protein): implicated, IAGP PMID:26629180
- CHRNA10 (cholinergic receptor nicotinic alpha 10 subunit): implicated via orthology, IEA based on acr-21 (Cel)

Shown not to apply (2):
- CHRNB3 : not implicated, IAGP PMID:19482438
- OPRM1 : not implicated, IAGP PMID:26042510

Disease: nicotine dependence
A substance dependence that is characterized by a physical dependence on nicotine.
Identifier: DOID:0050742
Synonyms: Nicotine Use Disorder; Tobacco Dependence; tobacco use disorder
Parent terms: is a substance dependence
